Organism: Homo sapiens
Source: GenCC gene-disease validity submissions

Genes (1):
- ECM1 (extracellular matrix protein 1): strong (autosomal recessive, Labcorp Genetics (formerly Invitae)) PMID:11929856 PMID:12603844; strong (autosomal recessive, Laboratory for Molecular Medicine); supportive (autosomal recessive, Orphanet) PMID:17063986 PMID:17927570; definitive (autosomal recessive, G2P) PMID:11929856 PMID:25465029; 1 more

Disease: lipoid proteinosis
Identifier: MONDO:0009530
